Organism: Homo sapiens
Source: GenCC gene-disease validity submissions

Genes (1):
- TBX6 (T-box transcription factor 6): supportive (autosomal dominant, Orphanet) PMID:23335591

Disease: autosomal dominant spondylocostal dysostosis
Identifier: MONDO:0015826
